Organism: Mus musculus
Source: miEAA, NPInter precursor

microRNAs (1):
mmu-mir-222

microRNA set: NONMMUG021330
